Structure: pharyngeal pouch 5
Species: Danio rerio
Database: Alliance of Genome Resources curated wild-type expression
Identifier: ZFA:0001133
Synonyms: pharyngeal pouches 5
Parent terms: is a pharyngeal pouches 2-6
Aspect: zebrafish anatomy

Genes expressed here (11):
- nkx2-3 (NK2 homeobox 3): (Pharyngula:Prim-25, RNA in situ) PMID:32061871; (Pharyngula:Prim-25, RNA in situ) PMID:16344459; 5 more
- edn1 (endothelin 1): (Pharyngula:Prim-25, RNA in situ) PMID:32061871
- nkx2.7 (NK2 transcription factor related 7): (Pharyngula:Prim-25, RNA in situ) PMID:32061871
- pax1b (paired box 1b): (Larval:Day 4, RNA in situ) PMID:32061871; (Larval:Protruding-mouth, RNA in situ) PMID:32061871; 2 more
- fgf3 (fibroblast growth factor 3): (Pharyngula:Prim-25, RNA in situ) PMID:32061871; (Pharyngula:Prim-25, RNA in situ) PMID:15327784; 1 more
- dlx2a (distal-less homeobox 2a): (Pharyngula:Prim-25, RNA in situ) PMID:32061871
- pax1a (paired box 1a): (Larval:Protruding-mouth, RNA in situ) PMID:32061871; (Larval:Day 4, RNA in situ) PMID:32061871; 2 more
- alcama (activated leukocyte cell adhesion molecule a): (Pharyngula:Prim-25, immunohistochemistry) PMID:32061871; (Pharyngula:Prim-25, immunohistochemistry) PMID:16871626; 1 more
- tbx1 (T-box transcription factor 1): (Pharyngula:Prim-25, RNA in situ) PMID:32061871
- gata3 (GATA binding protein 3): (Larval:Protruding-mouth, RNA in situ) PMID:23720234
- dkk1b (dickkopf WNT signaling pathway inhibitor 1b): (Pharyngula:Prim-5, RNA in situ) PMID:25058015; (Pharyngula:Prim-15, RNA in situ) PMID:25058015
